# abnormal olfaction

Organism: Mus musculus
Source: Mouse Genome Informatics, Mammalian Phenotype annotations of single-gene genotypes

anomaly in the ability to smell

Genes whose perturbation gives this phenotype (18):
- Adcy3 (adenylate cyclase 3): Adcy3<tm1Drs>/Adcy3<tm1Drs> PMID:12665798
- Adnp (activity-dependent neuroprotective protein): Adnp<em1Goz>/Adnp<+> PMID:34865853
- B3gnt2 (UDP-GlcNAc:betaGal beta-1,3-N-acetylglucosaminyltransferase 2): B3gnt2<Gt(KST308)Byg>/B3gnt2<Gt(KST308)Byg> PMID:15728829
- Bbs2 (Bardet-Biedl syndrome 2): Bbs2<tm1Vcs>/Bbs2<tm1Vcs> PMID:15539463
- Bbs4 (Bardet-Biedl syndrome 4): Bbs4<Gt1Nk>/Bbs4<Gt1Nk> PMID:15322545; Bbs4<tm1Vcs>/Bbs4<tm1Vcs> PMID:15539463
- Cd36 (CD36 molecule): Cd36<obl>/Cd36<obl> PMID:27145700
- Cnga2 (cyclic nucleotide gated channel alpha 2): Cnga2<tm1Ngai>/Cnga2<tm1Ngai> PMID:15071119
- Cntnap2 (contactin associated protein-like 2): Cntnap2<tm1Pele>/Cntnap2<tm1Pele> PMID:21962519
- Fyn (Fyn proto-oncogene, Src family tyrosine kinase): Fyn<tm1Yik>/Fyn<tm1Yik> PMID:15154672
- Gabrr1 (gamma-aminobutyric acid type A receptor subunit rho 1): Gabrr1<tm1Llu>/Gabrr1<tm1Llu> PMID:17923325
- Gnal (guanine nucleotide binding protein, alpha stimulating, olfactory type): Gnal<tm1Rax>/Gnal<tm1Rax> PMID:9459443
- Id2 (inhibitor of DNA binding 2): Id2<tm1Mcha>/Id2<tm1Mcha> PMID:19109490
- Mkks (McKusick-Kaufman syndrome): Mkks<tm1Vcs>/Mkks<tm1Vcs> PMID:15772095
- Nav2 (neuron navigator 2): Nav2<Gt(OST125046)Lex>/Nav2<Gt(OST125046)Lex> PMID:15158073
- Or8a1b (olfactory receptor family 8 subfamily A member 1B): Or8a1b<tm2Mom>/Or8a1b<tm2Mom> PMID:15186782
- Pebp1 (phosphatidylethanolamine binding protein 1): Pebp1<Gt(AQ0005)Wtsi>/Pebp1<Gt(AQ0005)Wtsi> PMID:17292798
- Pink1 (PTEN induced putative kinase 1): Pink1<tm1.1Wrst>/Pink1<tm1.1Wrst> PMID:22265660
- Rora (RAR-related orphan receptor alpha): Rora<sg>/Rora<sg> PMID:10696797

Further genes annotated to more specific terms (32):
Adh7, Apoe, Arb2a, Atp6v0a4, Bbs1, Carns1, Cep290, Cetn2, Chd7, Chrna7, Cnga4, Csf1r, Gfy, Gjb4, H2bc21, Magel2, Nlgn3, Npc1, Nxnl2, Olfm1, Pde1c, Prune2, Pten, Ptprs, Scn9a,
Shank3, Slc18a2, Slc24a4, Taar4, Tert, Ttc8, Ubr3

Identifier: MP:0001984
Parent terms: is a abnormal olfactory system physiology
Child terms with annotated genes: anosmia (7); impaired olfaction (27); abnormal odor adaptation (4); dysosmia (1)
